# REST (RE1 silencing transcription factor)

Organism: Homo sapiens
Source: ChEA3 tissue library, adipose
Content: genes co-expressed with the factor in samples of this tissue

Co-expressed genes (300):
MIA3, ZNF644, HECTD1, ACAP2, MIB1, PANK3, DMXL1, TOGARAM1, TOR1AIP2, CLOCK, ERCC6L2, LRRC58, KIAA0586, PDE12, MPHOSPH9, TMEM33, N4BP2, ZNF81, MTPAP, CEP350, ZNF91, SPG11, ZNF484, SYDE2, SLC16A7,
SRFBP1, USP38, IBTK, DSEL, CPLANE1, SBNO1, ARFGEF2, RLIM, BDP1, ZBED6, ZNF714, BLTP3B, KDM5A, OTULIN, ATR, KIF21A, ZYG11B, CCNT1, PHF20L1, ZNF772, TET1, DOCK7, THAP6, MED13, TRIP11,
DIP2B, TAF2, CACUL1, UBE4A, TRPM7, DNAH14, CCSER2, ZNF280C, LNPK, DNAJC16, GAS2L3, ANKRD26, TNPO1, SETX, DIS3, ITPR2, UBXN2A, APLF, PHACTR2, USP45, INTS2, UBE3A, ZNF106, PCDH18, DNAJC13,
ZNF708, FANCM, NPAT, TGS1, TMED8, PPP2R3A, TTC21B, ZNF283, APC, MTAP, GAPVD1, ABCA1, ZNF451, GEN1, FERRY3, INVS, MRPS30, WASHC4, TP53BP1, KLHL11, NDUFS1, ZNF233, CMYA5, KIAA0825, CAND1,
BIRC6, ZNF260, SESN3, CDK6, ZNF800, UTP20, SLC60A2, SECISBP2L, FRS2, PTAR1, BRWD1, LTN1, EXOSC6, SAR1B, TMPPE, TRIP12, HELZ, UHMK1, PUS7L, ARHGAP5, DENND4C, ATAD2B, EXOC8, APPBP2, ZNF252P,
SPAST, LIMS1, ZNF626, TRHDE, SKIC3, ZDBF2, HOOK3, CYP20A1, NAA25, ZNF776, LIN54, SCAI, PTPRK, ZNF555, CLTC, AVL9, FAM151B, POLK, PPIP5K2, ZNF407, RIMOC1, ZRANB3, ZZZ3, RIF1, TMEM232,
SRD5A1, ATP11B, USP25, LIN7C, ZNF542P, ZNF587B, KIDINS220, TRIM24, ZNF35, UBR3, UBR1, ZKSCAN5, AP4E1, ANKRD17, MLH3, ZNF616, FAT1, ANAPC1, NBEAL1, INIP, PPP6R3, ROBO1, ZBTB24, HACD3, PIK3CA,
RB1CC1, CCDC7, USP32, ZNF737, MFAP3, BTBD7, HBS1L, LMBRD2, ZNF148, MRPL19, TASOR2, RO60, LEMD3, FBXO28, ALMS1, PIK3C2A, SPICE1, ZNF808, USP33, STRN3, RP11-288K12.1, SLC30A6, ZNF780B, SRPK2, ZNF225,
MAP3K13, ATL3, STYX, ACSL3, USP46, GXYLT2, ICE1, PTCD2, PCNX1, PRDM5, KIAA1586, ZNF782, AKAP10, XPO4, VPS13A, ZNF236, CAMSAP2, ZNF480, NF1, ZNF654, RNF168, ZNF124, MED17, CHD9, ATM,
RNF111, AFF4, UBE3D, GIGYF2, ZNF250, ZNF543, VPS50, G3BP1, NUP155, AL356053.1, GPATCH2L, SLC35F5, KIAA1958, RAB22A, ZNF292, PHF6, CHM, USF3, FNDC3A, RANBP2, FNDC3B, DBT, SLC30A9, GTPBP10, MTERF1,
TRIM23, PPM1D, TMEM184C, ZFP82, DOK6, RBM12, UBQLN1, GFPT1, UBA6, ZBTB11, RANBP17, CHI3L2, CLASP2, PHF3, TEX10, RAPGEF6, HLCS, TMTC3, GATC, JMY, ATRX, VTI1A, XPNPEP3, RAD51B, ZNF221,
DYNC2H1, DTWD2, PRKD3, DDHD1, MCPH1, SLC38A9, IRGQ, VMA21, ZNF606, MTMR9, DZIP3, ALS2, PCDHGA8, ZBTB41, SHPRH, ZNF790, ATMIN, ZMYM4, PCDHGB8P, POFUT3, DOCK11, ANKIB1, GUF1, EXOSC3, ERV3-1
